Organism: Drosophila melanogaster
Source: Gene Ontology annotations
Aspect: molecular function
Evidence codes: IGI genetic interaction

Shown not to apply (1):
- LBR (Lamin B receptor): enables, IGI with UniProtKB:P25340 PMID:15054108

GO term: Delta14-sterol reductase activity
Catalysis of the reaction: NADP+ + 4,4-dimethyl-5-alpha-cholesta-8,24-dien-3-beta-ol = NADPH + H+ + 4,4-dimethyl-5-alpha-cholesta-8,14,24-trien-3-beta-ol.
Identifier: GO:0050613
Synonyms: C-14 sterol reductase activity; D14-sterol reductase activity; sterol C-14 reductase activity
Parent terms: is a oxidoreductase activity, acting on the CH-CH group of donors, NAD or NADP as acceptor
